# OXYRESVERATROL

Organism: Homo sapiens
Source: Probes & Drugs

Targets (13):
- ALOX5 (arachidonate 5-lipoxygenase): biochemical pActivity 4.73
- BCHE (butyrylcholinesterase): biochemical pActivity 5.53
- CYP1A1 (cytochrome P450 family 1 subfamily A member 1): biochemical pActivity 4.82
- CYP1B1 (cytochrome P450 family 1 subfamily B member 1): biochemical pActivity 4.47; cellular pActivity 4.47
- MMP2 (matrix metallopeptidase 2): biochemical pActivity 4.56
- PPO2: biochemical pActivity 4.61
- PTGS1 (prostaglandin-endoperoxide synthase 1): biochemical pActivity 5.85
- PTPA (protein phosphatase 2 phosphatase activator): biochemical pActivity 4.17
- PTPN1 (protein tyrosine phosphatase non-receptor type 1): biochemical pActivity 4.57
- PTPN22 (protein tyrosine phosphatase non-receptor type 22): biochemical pActivity 4.5
- SYNJ2 (synaptojanin 2): cellular pActivity 5.18
- TTR (transthyretin): biochemical pActivity 5.62
- TYR (tyrosinase): biochemical pActivity 4.9; cellular pActivity 6.08
